Organism: Homo sapiens
Source: Enrichr library TargetScan microRNA 2017
Set type: predicted targets of a microRNA
Resource: http://www.targetscan.org/

Genes (1745):
CDC42 RANGAP1 FKBP4 NOS1AP XIAP ZNF655 KMO ACVR2B BTLA PCDH19 NMT1 ZNF597 PCSK9 PLG MLEC SNPH DDHD2 METTL21A P2RY11 CMTM4 ARHGAP27 SEC22C GNL3L GLRA3 ETV1
MUC20 DHX40 CADM1 TMEM80 CACNG7 BET1 ZBTB47 SLC24A4 AEN NUTM2G PRRC2B FAM53B AP1AR ACOX1 SLC31A1 SHC3 SYS1 SOX12 DCAF16 RPS6KL1 LRRC55 SESN2 SRSF8 ZBTB41 SNX15
ZSWIM5 PFKFB2 ARFRP1 HECTD3 MYOZ3 SNX4 PCDHGC3 PROM2 ABL2 RPRD2 C19orf48P AIDA PDILT RTF1 PCDHGB5 CD8A APLF MSN STN1 TCP11 GLI2 GM2A STRN SOCS4 PTPN5
LDLRAD2 RPS6KA3 TSLP SLC25A35 KCTD11 ZBTB7C RNLS PDGFB CD40LG JRK ZNF641 MCL1 R3HCC1L CYB561D1 CPXM2 NCOA4 EPB41L5 KCNJ13 ADGRF4 SHPK RRM2B SHB NSMF PPP2R5D CYB561
STX12 URGCP SLC22A17 ADAP1 CBX6 RBM47 NBEA CLN3 KCNA1 PSMD8 ZNF135 SHISA9 LPP LZTS1 STXBP4 MYOCD SCN4B NCOA5 CDH9 DIO3 ATRN VANGL1 ATG2B MMP13 TIRAP
PPARGC1B EFNA5 RIC3 ARHGEF11 TNRC6C RALGAPA2 LLGL2 HMX2 SAA2 SNX29 IL17RB DGKD NLRC5 FOXD1 TTC23 EDEM1 ARK2N P2RX6 TPM4 CD99 ZKSCAN1 MICU1 LRRK1 TFAP2A APOL5
UQCRB SLC10A6 ELMOD3 FBXO4 SWAP70 TAF5 EDC3 TMEM182 SRCIN1 LDLRAD4 CERS3 PCDHGA6 SMAD5 RFLNA ZNHIT6 WWP2 SERBP1 NRIP1 APLNR C2orf72 EPN3 GCOM1 CPN2 ADGRG1 PAQR7
RTL9 ZNF563 TMEM179 TMEM168 ZFP36L1 LARP4B RUMY4 RGS11 GRIN2B PCDHGA10 GOLGA2 TSPOAP1 ASB1 SDK2 PTBP3 CDKL2 OXSR1 ENGASE PCDHGA11 CAPN10 GOLGA7B HEG1 YPEL2 CLOCK GPR179
HDDC2 TECPR2 ZMIZ1 ZNF543 PARD6B GATAD2A COQ8B PDE10A NHS MSRB2 DDX54 TRAF6 CDC27 GLG1 DOHH PLA2G4A PCDHGB4 OPA1 ALDH1L2 NPAT TFAP2C CDK5R2 WSB1 ALKBH8 ERP29
NDE1 MBTD1 ITGA7 GRPEL2 NEBL AFF2 TLK2 ARMH3 BCL2L14 MESD PLXNA4 CHST3 TM7SF3 FAM168B SBK1 ARSI KIF5B ARPIN-AP3S2 CAMKV TP53I11 ZHX3 SMIM12 TRA2B ATP7A LMO4
KIAA0753 PAQR8 AP3S2 VEZF1 SETX ALDH18A1 MXRA7 LRPAP1 NRBP2 FAM20C TCAF1 METTL9 C3orf62 KLF13 CDH1 IRAK1 MTF1 ANKUB1 TGIF2 AGO1 CCR9 KIF26A BRWD1 KDM5C SF3B3
TMEM183A GPIHBP1 CELF5 DPP4 PADI1 UNC80 SPTSSA MIMS2 CILK1 SACM1L RFLNB SMAD2 YY2 HAUS5 POLDIP2 MYO6 ZNF449 PACSIN3 KTI12 SLC6A17 ANKRD34A TENT5C HS6ST3 PPP2R5E TIMM13
ZNF234 PHKG2 ASAP3 MED22 EPHB1 GDNF KCTD12 DTX4 SETD5 SPTBN1 SUSD6 TCEAL6 ZNF335 LASP1 LIMK2 LNX2 SLC47A1 POMGNT1 ASIC4 SH3KBP1 SOD2 ZMYND12 SMC1A DDB1 ZNF607
FAM135B JPH1 PRKD1 RAX ROBO3 SSTR5 RAMP1 MAP3K3 FBLIM1 RBBP4 NRSN2 NCOA3 MEAF6 CACNA1I KCNJ10 TAOK1 KBTBD13 MLLT6 HMGB3 LRP6 AGRP PPAN-P2RY11 ZNF611 OGDHL SAMD5
EDA2R NCAPD2 HOMEZ GFRA3 KCNC1 IFRD1 TSPAN33 TSHR PSAT1 COG6 PPP2R2A PRKACB RNF41 LYSMD1 UNC5CL PCMTD1 TRAK1 NEURL1 SIX2 CCPG1 CTDSP2 DCUN1D4 ETS2 ZFTA PHYKPL
BMERB1 KLF16 IGF2 KRAS MAP6 NFKBIZ PRKCA TRIL XPNPEP3 CSRNP3 COMMD2 IL17RE ACER2 ITPR2 ZNF37A CGN CEP68 MYPN CALML4 DPH3 ABHD5 PLA2G4D TRIM9 ARRB1 ADI1
TWF1 ABCC4 FAM219A ZNF793 STC2 TUB BHLHE41 UBE2W CD8B BUD13 PROK1 ATG4D TRERF1 LIFR PLA2G12A PPTC7 CYLD ZNF547 C20orf203 SLC27A5 NAT16 GNAT1 ARFGAP1 ADRB3 PHETA2
BCL11B PUM3 EEPD1 C3orf18 ACSM2B NHSL1 XRCC3 CYB5B DCLK1 GABRR1 SH3BP2 DPH2 SCNN1B ZNF540 KPNA6 YBEY PIK3C2A SYNM ARHGAP39 ITCH MTUS1 ALKBH5 ADO RGS14 EXPH5
FCN2 ZNF516 JMJD8 ARMCX3 TBX5 PAX1 QSER1 HBS1L PCDHGC4 DFFB CCNT2 NEUROD4 PIP4P1 THOC3 HS6ST1 SERPINB9 MAP4 CASP9 TRIM58 BTG1 PPP5C PCDHGA12 ST3GAL3 FIGNL2 DCAKD
KHNYN PRRG1 SELE KRABD5 LRP3 LRRC4 SCN1A UNC5D NPR3 CHP2 GOSR2 EHD4 ADTRP RFX7 SULF1 SCRT1 SLC39A9 CNR2 SDHAF1 MED31 CNNM3 KIAA0408 GNAO1 GLI1 INPP5D
MGA PIM1 ATP6V0A2 IGF1 GNS KCNS1 LAMC3 ZBTB46 PCDHGB7 NR1I2 MTERF1 BCL2L11 PHLDA1 ZNF708 RGS18 CRNKL1 ESYT3 PIK3IP1 PECAM1 PAGR1 CACNB4 ATG13 HDAC9 TF CELSR3
SPRYD3 NID1 ZDHHC3 PHOX2B SHOC2 ERC2 DUSP29 CTSB DDAH2 CBX2 IGSF11 MYCBP2 TGFBR3 PALLD FAM20A PODXL SDE2 ARMC6 CSRNP2 FGFR1 FRMPD4 VAV2 SPECC1L SSC5D PDLIM7
ATP1A2 TAPBP GNA13 ORMDL3 THEM4 ADCY1 WDR45B STIM2 SMC1B PHC1 CYB5R5 BAG5 PPP3R2 TARDBP DNAJB2 ARHGEF7 KIAA1143 GRIN2A PCDHGA9 C18orf32 LONRF2 IGFBP1 PGF AP1B1 PTPRS
TTLL2 USP12 KSR2 DIO2 GALNT6 GMNC ENPP1 B4GALT3 NUCKS1 SERINC1 PLA2G5 GSAP MCHR2 CRK ZNF275 TMEM164 MYLK3 FAM76B USP31 TPM3 TIMP4 PAFAH1B2 GALNT10 HLX TIMELESS
NFKBIE PTPRO ATXN7L1 ITGB7 PM20D2 NACC2 UBE2K MAP4K5 SDK1 TWSG1 CLDN12 UNC13A PCDHGA1 FLVCR1 MCFD2 OPA3 RAB5B WDR35 KLHL30 CACNA1C IFT70A PTPMT1 SMUG1 NKIRAS2 KLF6
SEC14L3 MAPT POU5F2 EIF4E GPR173 ZNF512B CDC50A ELK1 LEMD2 ALG1 GAB1 MYOM3 PACS2 MPPED1 EPAS1 VAT1 CPA4 BCL2L1 TOP3A AKAP11 SMIM15 CXADR SV2B IVNS1ABP ADAMTS5
CDC25A USP27X DAGLA SIRPA KCNJ9 DLGAP4 SCN2B CLMN KCNQ3 CD1D CORO2B POLR2C SRGAP1 MMACHC CYP26B1 STAM2 BBIP1 TLX3 OGA BTBD7 POU2F1 TMEM35A PNMA3 BICD2 RNF138
RS1 AFF4 MAPK8IP1 WNT5B MEIOC STOM STON1 CLSPN USP35 RABL3 COL9A3 ZC3H4 BCCIP SLC9A8 PGM2L1 STK35 AAK1 DCAF12 ANGPT2 ANKRD52 KLF8 PBX2 LINC03040 LARP4 FAXC
APOL4 ONECUT2 MEF2D ABCB9 SFRP4 H2BC18 KCNA5 TRAPPC10 BRD9 RAP2B NFE2L3 SZT2 LMNB2 LCN6 DEPP1 SMU1 MRPL17 FIBCD1 MUC13 FAM241A WIPF1 GXYLT1 FBXL19 PLPP3 SHE
LRRC61 CLIP2 H2AX JAKMIP3 ZNF568 PCDHGA5 RBFOX3 NOTCH4 ODR4 SART1 CSGALNACT1 ADAMTS4 WBP2NL TRDMT1 TSPAN5 NUDT3 CTNNB1 SOX11 NF2 FAM20B RAB22A GOLGA8B SRXN1 IFIT2 SFMBT2
EPB41L4A WDR91 ABCF2 CIP2A ZNF384 SLCO2B1 RAD18 OTULINL C1orf115 DCAF5 RUNX1T1 FBLN1 HEXIM1 LSAMP LSMEM1 USP37 RNF8 KDM4C SLC19A3 BNC2 KDM5A SPOCK2 TMEM135 SLC5A1 PTPN18
GOLGA8A AGFG1 ZAP70 SCN9A NFAT5 NETO1 ZBTB26 RRP1B SNX27 WBP1L MTURN GPR180 APCDD1L TMEM169 DCTN5 AXIN2 GCKR TMCC1 TOMM22 GABARAPL1 OCRL ZNF621 ZNRF2 ITGA2 FASTKD2
BRWD3 MAGEE2 LAMP2 AMMECR1L YES1 GPR55 SUMO3 PCDH1 MRE11 JDP2 CBR4 SDC1 SMAD3 B3GALT6 PLCG1 CLSTN1 ADPRH ATP2B2 MED13 SLIT1 NLK ZNF365 PPAT CYP46A1 STXBP5
SEMA3G WIPF3 OTULIN MIEF1 ZNF740 UNC5C ZNF629 RUMY1 SYN2 TTC38 ARL17A ERF MCTP2 CNKSR3 PDE4B ITGA11 PCDHGA3 ATOH8 QTRT2 SIRT3 NUTM2F TENT5B STAT1 SATB1 NKD1
CRTAC1 NSD2 TTC19 DNAJC5 BLOC1S2 ZNF154 KLHL8 OPTN H1-0 GRIP2 LIF SLC29A4 TRIM38 ADAR SLC5A6 CYP4F11 SHROOM4 AGFG2 IQSEC1 GGCX MPP2 RIMBP2 SPCS2 CD93 POLR2M
CORO2A INAVA DNAJB7 MPRIP TMUB2 POLDIP3 INKA2 MBD4 TEAD3 MDM4 APOOL SHISAL1 SLC6A3 SYT14 ORMDL2 HHLA1 SSBP2 KLF9 ANKLE1 JADE1 SNX20 TSR1 F5 ZDHHC22 SLC16A7
SNRNP48 APPBP2 PCTP COA7 SEMA5A MAPK3 STK40 C8A SELENOI MEX3C CHGA DENND4B ISM2 ZNF566 ABCB5 IL17RD SEMA3D AXIN1 ADAM11 CBX5 ST8SIA4 ENAH MCM9 N4BP3 GOLT1B
CBL PWWP2A ISY1 ZDHHC2 ENKUR ARHGAP28 PHIP BARX2 GIPC2 DIS3 KIRREL1 MCTS1 REPS2 NEURL1B STAT5B TULP4 CDCA8 TCF15 PHF8 PPM1A ZNF500 CERS1 CYP2B6 FOXE1 TFDP2
S100PBP THEM6 TGOLN2 COPZ1 RD3 OGT MICAL3 SPRY4 DVL1 ZNF264 ZFAT METTL16 MEX3A DNASE1L1 PHLPP2 FBXO44 GAS7 SFPQ HCN3 SETD6 NOX4 TMEM18 CASK CERS2 SRPX2
ZDHHC15 FBXO41 SYNJ2BP SAMD8 TMEM185B AP4E1 S1PR1 AFF1 DCAF7 CHERP WDR3 LRRC58 PABIR3 ZNF578 ST3GAL1 NSL1 MIPOL1 ZBTB5 SETD7 CCNL2 LINC00598 DRAM1 NDFIP1 CNOT6L MCAT
SYNPO2L PCDHGA8 ALX4 INO80D OTUD5 FUT4 GIPC3 GZF1 FZD1 C2orf68 SEC24C TERF1 GPR26 TRIM44 SLC7A5 AMOTL2 CC2D1B IL6ST NTN1 XG RMND5B ASB2 TTC31 ARIH2 TUSC2
MARCHF4 ISY1-RAB43 SIK1 EIF4B SUMO2 MTMR3 SNRPB2 TMEM184B TRIM66 GOLGA6L9 SUSD3 SP5 ADCK1 PDE11A AK2 TENT4B FSCN1 MECP2 C11orf68 SLC4A1 CISD2 PCDHGC5 ZNF329 SLC46A1 CERKL
CLEC16A SERPINE1 PLEKHA8 FLI1 SPEF1 SLC36A2 GABBR1 CEBPG ARFGAP2 POLR3A LIMD1 NYX NAA38 FAM221B DNAJC18 GLUL PDE4A MDGA1 POLR1A LARP1 SCARB1 CLDN11 LY6E SECTM1 KIF1A
IFFO2 ZNF32 MSL2 ASPRV1 RCN1 LINC02693 PACSIN1 DIPK2B PTGIS KDM2A UBE2M MAD2L1 RUNX1 CHST11 PCDHGB1 ARHGEF4 PARVA ZBTB24 CD6 ANKRD13C DCHS1 ARL2BP PFKFB3 TVP23C PATZ1
BAZ2A GRAP OPCML ARGFX RAD52 ARTN KLF3 RET TMEM132B ICMT SLC12A4 DDX6 GPATCH4 MTR GPR68 RIMS3 ABTB2 AARSD1 FBXW2 TCF25 SENP1 SH3TC2 DNAH5 SORT1 PRTG
SDHC AQP3 SORCS1 MMP15 DDN C5orf24 CHD2 ACSM2A RELA ZNF594 ZNF24 THRA TRAM2 FGF23 CACNA1E PDK3 AGAP2 CCDC120 ST6GAL1 ZIC1 HDHD5 EPSTI1 ELOVL5 POLH C11orf87
ATM YOD1 SLC45A3 BBX FRMD1 IP6K1 CDCA5 MEX3D DDIT4L CYP51A1 KCNG3 WASF2 TIA1 MFAP4 PTK7 CDHR3 IRGQ SPRYD4 SCUBE3 SDR9C7 RHBDD1 FBXO10 AIF1L UNC5A CLN8
CHMP7 ATG7 ABHD17C KCNMA1 SH3BP5L DDC TP53 NUDT16 RCL1 MPC2 MAPK11 ZNF831 EDA TCEA1 RABL2B AKT1 SALL2 C6orf132 NCBP2 ST13 BSN RHEX GDF11 VCF1 FAM120AOS
DCLRE1B RBM33 SNX9 CCT5 ARL8A PAQR9 XYLT1 SLC2A2 TACR2 ZNF510 ZFP82 GSTZ1 SUB1 PRPF38B PARP14 AQP11 ABITRAM TMEM109 ISLR2 COL4A3 CD226 LRRFIP2 TRIAP1 KLHL18 GPR78
KCTD9 ZNF304 TCEANC2 BCL2 C11orf86 TBR1 ZNF862 ORC4 SNN FOXN2 BCL9L TMEM107 STIMATE NECAP1 ADAM19 ZNF761 DNAJC19 PPP1R16B KCTD21 G6PC1 HNRNPA2B1 MITF NUAK1 GPC6 CYSLTR2
ISM1 UNC119 DLG5 ZZEF1 SPAST BLTP2 CDH24 SLC9A9 SAR1A ZSCAN23 CYP2C18 DGAT1 SAMD12 CADM2 GRIK3 FAM180B TIMM8A CLEC4A FZD7 ADAMTSL1 ACP2 DCAF10 TMEM198 CLEC7A ENC1
ILRUN VENTX CREBBP SLC17A8 PKN2 HDAC8 DRC2 SH2D5 RUNDC1 PPP1R3C TMEM184A GPATCH8 CCNQ RGS12 CPLX2 MTOR BTNL9 EPOP HES7 UBE4A MARK2 ERP44 LYPD1 FUNDC2 RHOBTB1
FADS6 TBX15 SLC6A20 NUFIP2 MTCL3 SMG7 GEMIN7 TNPO2 XK SYNGR1 FAM53C PKIA TMEM33 GSPT1 PAPPA ZNF785 GALNT13 WDR46 CCDC93 POU4F1 SP1 SLC25A30 USH1G ULBP1 IGF2BP1
NT5DC3 DHH CLCN4 RNF214 ANKRD1 PCDHGA2 ENSA IRAG1 RCOR1 MRPL35 PCYOX1 WDR20 KANSL1 HOXC11 SLC26A7 ANO3 CRX ADRA1A TRIM67 BORA PCDH9 EIF4A2 KLF17 CASZ1 EEF2
SDC4 IMPA1 RPAP2 CBARP SYNRG TMEM183BP CCDC141 GJB5 AWAT1 AIPL1 INPP4A HOXB4 ZFAND1 PTPRB COX10 GREM1 C22orf39 HDLBP RBM8A TOB2 ERLIN2 FBXO40 GPM6A WDR89 CABP4
AK4 PCDHGA7 DBT ATXN1L KAZALD1 ACVR2A ANAPC2 PPFIA3 AADACL3 KBTBD8 DEDD TAL1 BOK SHF NALF2 RIT1 ITPRIP TMEM181 DAG1 IGSF9B KDM7A PLXNA1 SAMD10 PLA2G2D DNAAF9
DAZAP2 MGAT3 ZBED10P PRKAR1A COX19 PHF5A STARD9 DYRK1B FAM120C KMT2D NUP107 GCC1 SIM2 CADM4 MSL1 UBXN10 UBTF RIMKLA TMEM237 TBL1X APOL6 YPEL4 EVI5L ACVR1 TENM1
PCDHGB2 GUCY1A1 DMRTB1 VSIG8 STK3 AQP7 TNFRSF1B SLC27A4 HTRA4 CALN1 ATCAY AMOT RBM14 CGNL1 FKTN TNPO1 GPX8 GOLM2 NME9 EIF4H TSSC4 IDI1 EDAR FGL2 PYGO2
SLC35A2 TOM1 UGGT1 ATG9A ZNF280D CABP7 EPGN FAIM2 PTPA ZNF81 TMEM150C GTF2E1 PCDHGB6 STMN1 TAOK2 AMPD3 PCDHGB3 AMER1 RTL10 EMP2 GJD3 B4GALNT2 SYNPO SLC39A3 GPD1
OLFML2A DHDDS FCHSD1 CCND1 SEPTIN2 ITIH5 LZTS2 ASTN1 SORBS1 AATF RAPGEF3 ZBTB43 BAK1 DCAF8 CDK6 CRTAP GDE1 FOXN3 AFDN FGF11 DUSP5 SMCR8 SUFU ATXN1 HEMK2
CNKSR2 TLNRD1 TMEM139 TMEM45B SEC62 KIF3B RSPO4 TRMT61A ZNF22-AS1 RNF157 PEAR1 FKBP5 ITGB3 C1RL ACSL1 TSPAN11 NLRC3 PEX14 CAMTA1 IRF6 AFAP1L1 STPG4 MEGF10 PGPEP1 KIAA1671
INSYN2A CAMKK2 PLAG1 ADCY6 TRAF4 NTSR1 NLGN4X PAQR3 ADAMTS17 HES6 SLC7A2 BRMS1L MGAT5B CHI3L1 RAB30 PRELP NFE2L1 GATAD2B DLGAP2 IL10RA CC2D2A CBX1 FLNB LHFPL3 TLL1
RPS10-NUDT3 LCOR COPS7B CDK16 RNASE4 RUMY2 TBC1D4 MYCL PHC3 MTDH CSPG5 DCUN1D3 CAPN5 PRKG1 SYNPO2 USF3 ZC3H13 AK9 ATP8B2 PIK3R3 FBXL15 CAPN12 KALRN COPS2 DPYSL3
FOXA3 TMEM129 SH2B1 FMO5 WDR33 TSPAN14 PAIP2B MTG1 KIAA1549 PTAR1 STUM NMD3 DLG2 KRT77 PDE4C RAB1A GPKOW MAML3 AQP5 PSMD3 DOK4 CLCN5 CREB1 TDRKH LRCH1
PASD1 MOCS1 CDK2AP1 ICOS C9orf57 SPOCK1 VCP STARD8 NPAP1 NAA40 UBALD2 ZNF649 OLIG1 CAV3 ASPNAT UTP20 PES1 MTPAP DHX33 L3MBTL4 FOXJ2 HRH4 FZD4 MKLN1 L2HGDH
GNG4 RASA4 RNF215 RMI1 USP46 SYNGAP1 FRAT2 LMBR1L PLEKHG1 ATF4 GSG1 PALM2AKAP2 LARS2 GPANK1 APOA5 ZNF765 PAX7 PROSER2 CCN4 SEC14L1 RASSF3 SLC22A3 IL23R ATOSB FCHSD2
PCDHGA4 EZH1 VPS13A ST8SIA5 SAMD11 LRRC59 DUSP3 DOCK3 PRRG3 SLC15A2 SORCS2 UBASH3B TBL1XR1 GGT7 ORAI2 HES5 TGFA RGS9BP OAS2 BANF1 SOX6 GRK3 CAND2 SIRT5 THRAP3
CASP10 RAB43 KLK9 MARK4 GLYATL3 PHF14 MMP14 IRS1 SCN8A ISCA1 SLC66A1LP CELF2 NAP1L1 GPR107 SLC38A3 ADAMTS15 ING4 NFIB RNF144B APH1A TCFL5 SH3PXD2A SEC14L2 ELAPOR2 ZMYM2
RAB11FIP4 MUC21 B3GALNT2 NUTM2A EBF1 BTRC ZNF687 BAHD1 SFXN5 RNF182 ZHX2 OAS3 DENND11 ARX ZNF343 ACTN1 GRB10 CACNG8 SP6 ARAP3 ZFP37 CELF3 OSGIN1 NIPA1 ABAT
NOVA1 EMC1 INSR SLC7A14 PURB PCMTD2 CXCL11 TKFC KLHL6 MARCKSL1 CCDC9B KCTD15 PRMT2 CLIC5 BTBD9 DNAJC6 EIF5AL1 PGP AHCYL2 ALS2CL

Gene set: hsa-miR-3162-3p
